# osteoporosis

Organism: Homo sapiens
Source: Alliance of Genome Resources disease annotations
Evidence codes: IAGP association of genotype and phenotype; IDA direct assay; IEA electronic annotation; IEP expression pattern; IGI genetic interaction; IMP mutant phenotype

A bone resorption disease characterized by decreased density of normally mineralized bone which results in the thinning of bone tissue and decreased mechanical strength.

Associated genes (75):
- ACE (angiotensin I converting enzyme): implicated via orthology, IEA based on Ace (Rno)
- ACP5 (acid phosphatase 5, tartrate resistant): marker via orthology, IEA based on Acp5 (Rno)
- AGER (advanced glycosylation end-product specific receptor): marker via orthology, IEA based on Ager (Rno)
- AR (androgen receptor): implicated, IAGP PMID:12593895 | implicated via orthology, IEA based on Ar (Rno)
- ATP6V1H (ATPase H+ transporting V1 subunit H): implicated via orthology, IEA based on atp6v1h (Dre)
- BAX (BCL2 associated X, apoptosis regulator): marker via orthology, IEA based on Bax (Rno)
- BCL2 (BCL2 apoptosis regulator): marker via orthology, IEA based on Bcl2 (Rno)
- BGLAP (bone gamma-carboxyglutamate protein): implicated, IAGP PMID:23137636 | implicated via orthology, IEA based on Bglap (Rno) | marker, IEP PMID:15108065
- BMP15 (bone morphogenetic protein 15): implicated, IAGP PMID:22335445
- BMP2 (bone morphogenetic protein 2): marker via orthology, IEA based on Bmp2 (Rno) | implicated, IAGP PMID:17002564
- CALCR (calcitonin receptor): implicated, IAGP PMID:23137636; IAGP
- CFTR (CF transmembrane conductance regulator): implicated, IGI PMID:28756021
- CIITA (class II major histocompatibility complex transactivator): implicated via orthology, IEA based on Ciita (Mmu)
- COL1A1 (collagen type I alpha 1 chain): implicated, IAGP PMID:19143970; IAGP; IAGP PMID:23137636
- COL1A2 (collagen type I alpha 2 chain): implicated, IAGP
- COPB2 (coat protein complex I subunit beta 2): implicated, IAGP
- CSH1 (chorionic somatomammotropin hormone 1): marker via orthology, IEA based on Gh1 (Rno)
- CSH2 (chorionic somatomammotropin hormone 2): marker via orthology, IEA based on Gh1 (Rno)
- CSHL1 (chorionic somatomammotropin hormone like 1): marker via orthology, IEA based on Gh1 (Rno)
- CXCR4 (C-X-C motif chemokine receptor 4): implicated, IDA PMID:29882473
- CYP17A1 (cytochrome P450 family 17 subfamily A member 1): implicated, IAGP PMID:17002564
- CYP19A1 (cytochrome P450 family 19 subfamily A member 1): implicated, IAGP PMID:17002564; IAGP PMID:17118999
- DSPP (dentin sialophosphoprotein): marker via orthology, IEA based on Dspp (Rno)
- ESR1 (estrogen receptor 1): marker via orthology, IEA based on Esr1 (Rno) | implicated, IAGP PMID:16972020; IAGP PMID:16530497; IAGP PMID:23137636; 4 more | marker, IEP PMID:10773580
- ESR2 (estrogen receptor 2): marker via orthology, IEA based on Esr2 (Rno) | implicated, IAGP PMID:16530497; IAGP PMID:16777502; IAGP PMID:22948905; 2 more
- FGF23 (fibroblast growth factor 23): marker, IEP PMID:24101107
- FOXL1 (forkhead box L1): implicated via orthology, IEA based on foxl1 (Dre)
- GC (GC vitamin D binding protein): implicated, IAGP PMID:17002564
- GH1 (growth hormone 1): marker via orthology, IEA based on Gh1 (Rno)
- GH2 (growth hormone 2): marker via orthology, IEA based on Gh1 (Rno)
- GHR (growth hormone receptor): marker via orthology, IEA based on Ghr (Rno)
- GOLM1 (golgi membrane protein 1): marker, IEP PMID:30396165
- GSR (glutathione-disulfide reductase): marker, IEP PMID:19464221
- GSTP1 (glutathione S-transferase pi 1): implicated, IAGP PMID:24593045
- HIF1A (hypoxia inducible factor 1 subunit alpha): implicated via orthology, IEA based on Hif1a (Rno)
- ID4 (inhibitor of DNA binding 4): implicated via orthology, IEA based on Id4 (Mmu)
- IFNGR1 (interferon gamma receptor 1): implicated via orthology, IEA based on Ifngr1 (Mmu)
- IGF1 (insulin like growth factor 1): marker, IEP PMID:11063288 | marker via orthology, IEA based on Igf1 (Rno)
- IGF1R (insulin like growth factor 1 receptor): implicated, IDA PMID:18079194
- IGF2 (insulin like growth factor 2): implicated via orthology, IEA based on Igf2 (Rno) | implicated, IDA PMID:16753016
- IGFBP3 (insulin like growth factor binding protein 3): marker, IEP PMID:9284698
- IL1A (interleukin 1 alpha): implicated, IDA PMID:10555884
- IL1B (interleukin 1 beta): implicated via orthology, IEA based on Il1b (Rno)
- IL1RN (interleukin 1 receptor antagonist): implicated, IDA PMID:8182127
- IL32 (interleukin 32): implicated, IMP PMID:28079119
- IRAK3 (interleukin 1 receptor associated kinase 3): implicated via orthology, IEA based on Irak3 (Mmu)
- IRS1 (insulin receptor substrate 1): marker via orthology, IEA based on Irs1 (Rno)
- IRS2 (insulin receptor substrate 2): marker via orthology, IEA based on Irs2 (Rno)
- LEP (leptin): marker via orthology, IEA based on Lep (Rno) | implicated, IDA PMID:11459801 | marker, IEP PMID:21376149
- LEPR (leptin receptor): implicated, IAGP PMID:23460508
- LRP5 (LDL receptor related protein 5): implicated, IAGP PMID:17002564 | implicated via orthology, IEA based on lrp5 (Dre) | marker via orthology, IEA based on Lrp5 (Rno)
- MAPK14 (mitogen-activated protein kinase 14): implicated via orthology, IEA based on Mapk14 (Rno)
- MICA (MHC class I polypeptide-related sequence A): implicated via orthology, IEA based on Mill1 (Rno)
- MIR152 (microRNA 152): marker via orthology, IEA based on Mir152 (Rno)
- MMP9 (matrix metallopeptidase 9): marker, IEP PMID:19411568
- MYC (MYC proto-oncogene, bHLH transcription factor): implicated via orthology, IEA based on Myc (Rno)
- NFATC1 (nuclear factor of activated T cells 1): marker via orthology, IEA based on Nfatc1 (Rno)
- NRIP1 (nuclear receptor interacting protein 1): implicated, IAGP PMID:16530497; IAGP PMID:22335445
- PCNA (proliferating cell nuclear antigen): marker via orthology, IEA based on Pcna (Rno)
- PDLIM4 (PDZ and LIM domain 4): implicated, IAGP
- PLS3 (plastin 3): implicated via orthology, IEA based on Pls3 (Mmu)
- PTGER4 (prostaglandin E receptor 4): implicated via orthology, IEA based on Ptger4 (Rno)
- PTH (parathyroid hormone): marker via orthology, IEA based on Pth (Rno)
- PTK2B (protein tyrosine kinase 2 beta): implicated via orthology, IEA based on Ptk2b (Rno)
- RUNX2 (RUNX family transcription factor 2): marker via orthology, IEA based on Runx2 (Rno)
- SIRT1 (sirtuin 1): implicated via orthology, IEA based on Sirt1 (Rno)
- SLC10A7 (solute carrier family 10 member 7): implicated via orthology, IEA based on RCH1 (Sce)
- SLC6A14 (solute carrier family 6 member 14): implicated, IGI PMID:28756021
- SOD2 (superoxide dismutase 2): implicated, IAGP PMID:26336112
- TGFB1 (transforming growth factor beta 1): marker via orthology, IEA based on Tgfb1 (Rno)
- TNFRSF11A (TNF receptor superfamily member 11a): implicated, IAGP PMID:17002564
- TNFRSF11B (TNF receptor superfamily member 11b): implicated via orthology, IEA based on Tnfrsf11b (Mmu) | marker via orthology, IEA based on Tnfrsf11b (Rno)
- TNFRSF1B (TNF receptor superfamily member 1B): implicated, IAGP PMID:17002564
- TNFSF11 (TNF superfamily member 11): implicated via orthology, IEA based on Tnfsf11 (Mmu) | implicated, IAGP PMID:17002564
- VDR (vitamin D receptor): implicated via orthology, IEA based on Vdr (Mmu) | implicated, IAGP PMID:16604479

Shown not to apply (3):
- ESR1 : not implicated, IAGP PMID:17953702
- SOD2 : not implicated, IAGP PMID:26336112
- VDR : not implicated, IAGP PMID:16713399

Further genes annotated to more specific terms (8):
MMP14, MTNR1A, NHERF1, NHERF2, NHERF4, PDZK1, PDZK1P1, SLC34A1

Identifier: DOID:11476
Synonyms: age-related bone loss; age-related bone losses; age-related osteoporoses; age related osteoporosis; involutional osteoporosis; Osteoporoses
Parent terms: is a bone resorption disease; is a Metabolic Bone Diseases; is a Diseases of the Aged
Child terms with annotated genes: glucocorticoid-induced osteoporosis (1); hypophosphatemic nephrolithiasis/osteoporosis (6); Winchester syndrome (1); idiopathic juvenile osteoporosis (2)
